microRNA set: GO0001940 male pronucleus
Species: Mus musculus
Database: miEAA, miRWalk GO mature

microRNAs (3):
- mmu-miR-149-5p
- mmu-miR-24-3p
- mmu-miR-340-5p
